Organism: Rattus norvegicus
Source: Gene Ontology annotations
Aspect: biological process
Evidence codes: IEA electronic annotation; ISO sequence orthology; ISS sequence or structural similarity

Genes annotated directly (3):
- Atf2 (activating transcription factor 2): involved in, ISO
- Cer1 (cerberus 1, DAN family BMP antagonist): involved in, ISO
- Nppc (natriuretic peptide C): involved in, ISS; IEA; ISO

GO term: growth plate cartilage chondrocyte proliferation
The multiplication or reproduction of chondrocytes in a growing endochondral bone, resulting in the expansion of a cell population.
Identifier: GO:0003419
Parent terms: is a cell population proliferation; part of growth plate cartilage development
